Relations of Homo sapiens CALD1 in curated interaction databases, through Pathway Commons

CALD1 interacts with ACLY (BioGRID) [PMID 35831314]; ACTB (BioGRID) [PMID 34079125]; ACTBL2 (BioGRID) [PMID 35271311]; ACTC1 (BioGRID) [PMID 30890647]; ACTN1 (BioGRID) [PMID 22939629]; ACTN4 (BioGRID) [PMID 35271311]; ACTR2 (BioGRID) [PMID 35271311]; ACTR3 (BioGRID) [PMID 35271311]; ACTR3B (BioGRID) [PMID 35271311]; AHCY (IntAct) [PMID 28877994]; AIF1L (BioGRID) [PMID 35271311]; AKT3 (IntAct/BioGRID) [PMID 30833792]; ALDH1B1 (BioGRID) [PMID 35271311]; ANXA11 (BioGRID) [PMID 35271311]; ANXA6 (BioGRID) [PMID 35271311]; AP2A2 (BioGRID) [PMID 35271311]; ARHGAP11A (IntAct/BioGRID) [PMID 32203420]; ARHGAP28 (IntAct) [PMID 30021884]; ARPC1A (BioGRID) [PMID 35271311]; ARPC1B (BioGRID) [PMID 35271311]; ARPC2 (BioGRID) [PMID 35271311]; ARPC3 (BioGRID) [PMID 35271311]; ARPC4 (BioGRID) [PMID 35271311]; ARPC5 (BioGRID) [PMID 35271311]; ARPC5L (BioGRID) [PMID 35271311].
CALD1 interacts with ARRB1 (IntAct/BioGRID) [PMID 17620599]; ASF1A (BioGRID) [PMID 35271311]; ATF3 (IntAct/BioGRID) [PMID 30833792]; ATP1A1 (BioGRID) [PMID 35271311]; AXIN1 (IntAct/BioGRID) [PMID 30021884]; BAP1 (BioGRID) [PMID 35446349]; BCAR1 (IntAct) [PMID 28007913]; BCL7A (IntAct/BioGRID) [PMID 30021884]; BICD1 (BioGRID) [PMID 28718761]; BICD2 (BioGRID) [PMID 28718761]; BTF3 (BioGRID) [PMID 33644029]; CABIN1 (BioGRID) [PMID 35271311]; CACYBP (BioGRID) [PMID 35831314]; CALM1 (BioGRID/HPRD) [PMID 9003189, 11736632]; CALM2 (BioGRID/HPRD) [PMID 9003189, 11736632]; CALM3 (BioGRID/HPRD) [PMID 9003189, 11736632]; CAND1 (IntAct) [PMID 21145461]; CAPZA1 (BioGRID) [PMID 35271311]; CAPZA2 (BioGRID) [PMID 35271311]; CAPZB (BioGRID) [PMID 35271311]; CDH1 (BioGRID) [PMID 25468996]; CDK1 (BioGRID/HPRD) [PMID 1331069, 12613668]; CFTR (IntAct) [PMID 29924966, 36012204]; CGN (BioGRID) [PMID 35271311]; CNOT2 (BioGRID) [PMID 35271311].
CALD1 interacts with COPS5 (IntAct/BioGRID) [PMID 21145461, 31950832]; CSNK2A1 (BioGRID) [PMID 22863883]; CTBP1 (IntAct) [PMID 31041561]; CTTN (IntAct/BioGRID) [PMID 28877994, 35271311]; CUL1 (IntAct) [PMID 21145461]; CUL2 (IntAct) [PMID 21145461]; CUL3 (IntAct) [PMID 21145461]; CUL5 (IntAct) [PMID 21145461]; CUL7 (BioGRID) [PMID 24711643]; DAPK3 (BioGRID) [PMID 35271311]; DBN1 (BioGRID) [PMID 35271311]; DBNL (BioGRID) [PMID 35271311]; DCTN4 (BioGRID) [PMID 28718761]; DDR1 (IntAct) [PMID 22057045]; DISC1 (IntAct/BioGRID) [PMID 29961565]; DLD (IntAct/BioGRID) [PMID 30021884]; DOCK8 (IntAct/BioGRID) [PMID 32203420]; DYNC1I1 (BioGRID) [PMID 28718761]; DYNC1LI1 (BioGRID) [PMID 28718761]; DYNC1LI2 (BioGRID) [PMID 28718761]; DYRK1A (BioGRID) [PMID 30979931]; EFHD1 (BioGRID) [PMID 35271311]; EGFR (BioGRID) [PMID 36736316]; EIF3A (BioGRID) [PMID 35271311]; EIF3H (BioGRID) [PMID 35271311].
CALD1 interacts with EIF3M (BioGRID) [PMID 35271311]; ENG (IntAct/BioGRID) [PMID 31540324]; EPB41L2 (BioGRID) [PMID 22863883]; ERP29 (BioGRID) [PMID 30021884]; ESR1 (IntAct/BioGRID) [PMID 34591612]; EZR (BioGRID) [PMID 34079125]; FAM107B (BioGRID) [PMID 35271311]; FAM162A (BioGRID) [PMID 35271311]; FGD5 (BioGRID) [PMID 33762435]; FH (BioGRID) [PMID 22863883]; FIGNL1 (IntAct/BioGRID) [PMID 26496610]; FLII (BioGRID) [PMID 35271311]; FLNA (BioGRID) [PMID 35271311]; FLNB (BioGRID) [PMID 35271311]; FLNC (BioGRID) [PMID 35271311]; FLOT1 (BioGRID) [PMID 35271311]; GAPDH (BioGRID) [PMID 35831314]; GBF1 (BioGRID) [PMID 31519766]; GPSM2 (IntAct/BioGRID) [PMID 26496610]; GRB2 (HPRD) [PMID 10559276]; HDAC6 (BioGRID) [PMID 35676659]; HIRA (BioGRID) [PMID 35271311]; HNRNPH1 (BioGRID) [PMID 35831314]; HNRNPL (BioGRID) [PMID 28611215, 35831314]; HNRNPM (BioGRID) [PMID 35831314].
CALD1 interacts with HSP90AA1 (IntAct/BioGRID) [PMID 19875381]; HSPA5 (BioGRID) [PMID 36042349]; HSPA8 (BioGRID) [PMID 32687490]; IARS2 (BioGRID) [PMID 35271311]; INF2 (BioGRID) [PMID 35271311]; ISG15 (BioGRID) [PMID 16009940]; ITPR1 (BioGRID) [PMID 35271311]; ITPR2 (BioGRID) [PMID 35271311]; ITPR3 (BioGRID) [PMID 35271311]; ITPRID2 (BioGRID) [PMID 35271311]; JUN (IntAct) [PMID 25609649]; KIAA1671 (BioGRID) [PMID 35271311]; KIF11 (IntAct/BioGRID) [PMID 26496610]; L1TD1 (IntAct) [PMID 25702638]; LAMB1 (BioGRID) [PMID 35271311]; LBR (BioGRID) [PMID 34133714]; LDHA (BioGRID) [PMID 35271311]; LIMA1 (IntAct/BioGRID) [PMID 26496610, 35271311]; LMAN2 (BioGRID) [PMID 35271311]; LMOD1 (BioGRID) [PMID 35271311]; LRCH1 (BioGRID) [PMID 35271311]; LRCH3 (IntAct/BioGRID) [PMID 24255178]; LUZP1 (BioGRID) [PMID 35271311]; LUZP4 (BioGRID) [PMID 25662211]; MAPK3 (BioGRID) [PMID 1331069].
CALD1 interacts with MAPT (IntAct) [PMID 35063084]; METTL14 (IntAct/BioGRID) [PMID 29507755]; MPRIP (BioGRID) [PMID 35271311]; MSN (BioGRID) [PMID 35831314]; MST1R (IntAct/BioGRID) [PMID 35384245]; MTFR1 (BioGRID) [PMID 35271311]; MTHFD2 (BioGRID) [PMID 35271311]; MYC (IntAct/BioGRID) [PMID 21150319, 35013218]; MYH9 (IntAct/BioGRID) [PMID 26496610]; MYO18A (BioGRID) [PMID 35271311]; MYO19 (IntAct/BioGRID) [PMID 26496610]; MYO1B (BioGRID) [PMID 35271311]; MYO1C (BioGRID) [PMID 35271311]; MYO5C (BioGRID) [PMID 35271311]; NAA40 (BioGRID) [PMID 33916271]; NAPA (IntAct) [PMID 28877994]; NAPG (IntAct) [PMID 28877994]; NDUFA3 (BioGRID) [PMID 35271311]; NEDD8 (IntAct) [PMID 21145461]; NEFM (IntAct/BioGRID) [PMID 26496610, 35271311]; NEXN (BioGRID) [PMID 35271311]; NME1 (BioGRID) [PMID 35831314]; NSUN2 (BioGRID) [PMID 35271311]; NTRK1 (BioGRID) [PMID 25921289]; NUDCD2 (BioGRID) [PMID 32665550].
CALD1 interacts with NUPR1 (BioGRID) [PMID 32780723]; OAT (BioGRID) [PMID 35271311]; OBSL1 (BioGRID) [PMID 24711643]; OTUB1 (IntAct/BioGRID) [PMID 26752685]; PAICS (BioGRID) [PMID 35831314]; PALS1 (BioGRID) [PMID 35271311]; PAN2 (BioGRID) [PMID 23398456]; PARP1 (BioGRID) [PMID 35013556]; PDHA1 (IntAct/BioGRID) [PMID 29128334]; PDIA3 (BioGRID) [PMID 35831314]; PEAK1 (BioGRID) [PMID 35271311]; PHAX (BioGRID) [PMID 22863883]; PHGDH (IntAct) [PMID 28877994]; PHLDB2 (BioGRID) [PMID 35271311]; PIK3CA (IntAct) [PMID 34591642]; PLEKHA7 (IntAct) [PMID 28877994]; PML (BioGRID) [PMID 34795231]; POT1 (IntAct/BioGRID) [PMID 20811636, 21044950]; POTEE (BioGRID) [PMID 35271311]; PPP1CA (BioGRID) [PMID 35271311]; PPP1CB (BioGRID) [PMID 35271311]; PPP1CC (BioGRID) [PMID 35271311]; PPP1R12A (BioGRID) [PMID 35271311]; PPP1R9A (BioGRID) [PMID 35271311]; PPP1R9B (BioGRID) [PMID 35271311].
CALD1 interacts with PRKACA (BioGRID) [PMID 2050683]; PRKD2 (BioGRID) [PMID 30652415]; PRKN (BioGRID) [PMID 35256949]; PRNP (BioGRID) [PMID 36543142]; PRR11 (BioGRID) [PMID 35271311]; QKI (BioGRID) [PMID 34133714]; RAB11A (BioGRID) [PMID 37232246]; RAI14 (BioGRID) [PMID 35271311]; RBFOX2 (BioGRID) [PMID 34133714]; RDX (BioGRID) [PMID 34079125]; RFLNB (BioGRID) [PMID 35271311]; RMC1 (IntAct) [PMID 33144569]; RPA1 (BioGRID) [PMID 24332808]; RPA2 (BioGRID) [PMID 24332808]; RPA3 (BioGRID) [PMID 24332808]; RPL22 (BioGRID) [PMID 35271311]; RPL28 (BioGRID) [PMID 35271311]; RPLP0 (BioGRID) [PMID 35271311]; RPLP1 (BioGRID) [PMID 35271311]; RPN1 (IntAct) [PMID 28877994]; RPRD1B (IntAct) [PMID 28877994]; RPS15A (BioGRID) [PMID 35271311]; RPS4X (BioGRID) [PMID 35271311]; RPS7 (BioGRID) [PMID 35271311]; RPSA (IntAct) [PMID 28877994].
CALD1 interacts with RRBP1 (IntAct) [PMID 28877994]; RSPRY1 (IntAct) [PMID 28877994]; RYBP (IntAct) [PMID 34316702]; SAFB (IntAct) [PMID 28877994]; SAP18 (BioGRID) [PMID 35271311]; SDC4 (IntAct) [PMID 28877994]; SEC13 (IntAct) [PMID 28877994]; SEC23A (IntAct) [PMID 28877994]; SEC23B (IntAct) [PMID 28877994]; SEC24C (IntAct) [PMID 28877994]; SEC62 (BioGRID) [PMID 32788342]; SEH1L (IntAct) [PMID 28877994]; SEMA7A (IntAct) [PMID 28877994]; SEPHS1 (IntAct) [PMID 28877994]; SEPTIN2 (IntAct) [PMID 28877994]; SEPTIN7 (IntAct) [PMID 28877994]; SERPINH1 (IntAct) [PMID 28877994]; SET (IntAct) [PMID 28877994]; SETD1A (IntAct) [PMID 28877994]; SF1 (IntAct) [PMID 28877994]; SFPQ (IntAct) [PMID 28877994]; SGF29 (IntAct) [PMID 28877994]; SGTA (IntAct) [PMID 28877994]; SH3GL1 (IntAct) [PMID 28877994]; SH3KBP1 (IntAct) [PMID 28877994].
CALD1 interacts with SHC1 (BioGRID/HPRD) [PMID 10559276]; SHKBP1 (IntAct) [PMID 28877994]; SIK2 (BioGRID) [PMID 33947818]; SIPA1L3 (IntAct/BioGRID) [PMID 28877994, 35271311]; SLBP (IntAct) [PMID 28877994]; SLC1A5 (BioGRID) [PMID 35271311]; SMN1 (IntAct) [PMID 28877994]; SMN2 (IntAct) [PMID 28877994]; SMTN (IntAct) [PMID 28877994]; SNCA (BioGRID) [PMID 36634849]; SNRNP70 (IntAct) [PMID 28877994]; SNU13 (BioGRID) [PMID 35271311]; SNW1 (IntAct) [PMID 28877994]; SNX9 (IntAct) [PMID 28877994]; SORBS1 (IntAct) [PMID 28877994]; SORBS2 (IntAct) [PMID 28877994]; SPECC1 (BioGRID) [PMID 35271311]; SPECC1L (BioGRID) [PMID 35271311]; SPINT1 (IntAct) [PMID 28877994]; SPTAN1 (IntAct/BioGRID) [PMID 28877994, 30021884, 35271311]; SPTBN1 (IntAct/BioGRID) [PMID 28877994, 35271311]; SPTBN2 (BioGRID) [PMID 35271311]; SQSTM1 (IntAct) [PMID 28877994]; SRC (IntAct) [PMID 28877994]; SRGAP2 (BioGRID) [PMID 35271311].
CALD1 interacts with SRRM2 (IntAct) [PMID 28877994]; SRRT (IntAct) [PMID 28877994]; SSR1 (IntAct) [PMID 28877994]; STAU1 (BioGRID) [PMID 36232890]; STIP1 (BioGRID) [PMID 35831314]; STOML2 (IntAct) [PMID 28877994]; STON2 (IntAct) [PMID 28877994]; STRN (BioGRID) [PMID 35271311]; SVIL (BioGRID) [PMID 35271311]; SYDE2 (BioGRID) [PMID 32203420]; TACC3 (IntAct/BioGRID) [PMID 26496610]; TAF15 (BioGRID) [PMID 35831314]; TERF1 (IntAct/BioGRID) [PMID 21044950]; TERF2 (BioGRID) [PMID 20811636]; TES (BioGRID) [PMID 28378594]; TFRC (BioGRID) [PMID 35271311]; TGOLN2 (BioGRID) [PMID 35696571]; TINF2 (IntAct/BioGRID) [PMID 21044950]; TJP1 (BioGRID) [PMID 35271311]; TJP2 (BioGRID) [PMID 35271311]; TM9SF4 (IntAct/BioGRID) [PMID 26496610]; TMOD1 (BioGRID) [PMID 35271311]; TMOD3 (BioGRID) [PMID 35271311]; TMPO (BioGRID) [PMID 28902428]; TOP2B (BioGRID) [PMID 35271311].
CALD1 interacts with TP53 (BioGRID) [PMID 25144556]; TPR (BioGRID) [PMID 35271311]; TPTE2 (IntAct/BioGRID) [PMID 30021884]; TRAP1 (BioGRID) [PMID 35271311]; TRIM67 (BioGRID) [PMID 36215168]; TWF1 (BioGRID) [PMID 35271311]; UBN2 (BioGRID) [PMID 35271311]; UQCRB (BioGRID) [PMID 35271311]; VAMP3 (BioGRID) [PMID 35271311]; VDAC1 (BioGRID) [PMID 35271311]; VIM (BioGRID) [PMID 35271311]; VIRMA (BioGRID) [PMID 29507755]; VMP1 (IntAct/BioGRID) [PMID 30833792]; WTAP (IntAct/BioGRID) [PMID 29507755]; YWHAE (BioGRID) [PMID 23472066]; ZBTB18 (IntAct) [PMID 35800763]; ZRANB1 (BioGRID) [PMID 35944360].